4-hydroxyphenylpyruvate dioxygenase activity
Pseudomonas aeruginosa PAO1, Gene Ontology annotations

Catalysis of the reaction: 4-hydroxyphenylpyruvate + O2 = homogentisate + CO2.

Identifier: GO:0003868
Parent terms: is a oxidoreductase activity, acting on single donors with incorporation of molecular oxygen, incorporation of two atoms of oxygen
Aspect: molecular function
Evidence codes: IBA biological aspect of ancestor; IEA electronic annotation

Genes annotated directly (1):
- hpd (4-hydroxyphenylpyruvate dioxygenase): enables, IEA; IBA
